# Translation release factor complex

Organism: Homo sapiens
Source: Enrichr library Jensen COMPARTMENTS
Set type: proteins located in a subcellular compartment
Resource: http://compartments.jensenlab.org/

Genes (10):
- CBLIF (cobalamin binding intrinsic factor)
- CEACAM5 (CEA cell adhesion molecule 5)
- GSPT2 (G1 to S phase transition 2)
- HEMK1 (HemK methyltransferase 1, mitochondrial release factors N(5)-glutamine)
- LPCAT3 (lysophosphatidylcholine acyltransferase 3)
- MTRF1 (mitochondrial translation release factor 1)
- PABPC1 (poly(A) binding protein cytoplasmic 1)
- PDYN (prodynorphin)
- PEPD (peptidase D)
- UPF1 (UPF1 RNA helicase and ATPase)
